normal nucleosome positioning
Schizosaccharomyces pombe, PomBase single-locus phenotype annotations

A cellular process phenotype observed in the vegetative growth phase of the life cycle in which nucleosome positioning is normal (i.e. indistinguishable from wild type). Nucleosome positioning is the ordering of successions of nucleosomes into regular arrays so that nucleosomes are positioned at defined distances from one another.

Identifier: FYPO:0000856
Synonyms: normal nucleosome positioning during vegetative growth; normal nucleosome spacing
Parent terms: is a normal cellular process during vegetative growth
Child terms with annotated genes: normal nucleosome positioning in euchromatin (6); normal nucleosome positioning in heterochromatin (1); normal nucleosome occupancy at tRNA genes (1); normal nucleosome positioning at centromere (1); normal nucleosome occupancy at long terminal repeat region (1)

Genes whose perturbation gives this phenotype (3):
- clr3 (class 2 histone deacetylase Clr3): clr3delta (deletion, Chromatin immunoprecipitation experiment) PMID:16079916
- clr6 (class 1 histone deacetylase Clr6): clr6-1 (amino_acid_mutation, Not assayed or wild type, Chromatin immunoprecipitation experiment) PMID:16079916
- iec5 (Ino80 complex subunit Iec5): iec5delta (deletion, Other) PMID:33378674

Further genes annotated to more specific terms (9):
- alp13 (Clr6 histone deacetylase complex, chromodomain subunit Alp13/Eaf3)
- hrp1 (CENP-A chaperone, CHD family Hrp1)
- mit1 (SHREC complex ATP-dependent chromatin remodeller Mit1)
- fft3 (protein Fft3)
- rhp6 (ubiquitin-conjugating enzyme E2 2)
- set2 (histone lysine H3-K36 methyltransferase Set2)
- atf1 (Atf-CREB family transcription factor Atf1)
- spt6 (transcription elongation factor Spt6)
- sfh1 (RSC complex subunit Sfh1)
